Relations of Homo sapiens SLURP1 in MSigDB transcription factor motif sets, through Pathway Commons

SLURP1 has its expression controlled by JUN.